Organism: Xenopus laevis
Source: Alliance of Genome Resources disease annotations
Evidence codes: IEA electronic annotation

Associated genes (5):
- mtr.L (5-methyltetrahydrofolate-homocysteine methyltransferase L homeolog): implicated via orthology, IEA based on MTR (Hsa)
- cbs.L (cystathionine-beta-synthase L homeolog): implicated via orthology, IEA based on CBS (Hsa)
- cbs.S (cystathionine-beta-synthase S homeolog): implicated via orthology, IEA based on CBS (Hsa)
- mthfr.S (methylenetetrahydrofolate reductase (NAD(P)H) S homeolog): implicated via orthology, IEA based on MTHFR (Hsa)
- mthfr.L (methylenetetrahydrofolate reductase (NAD(P)H) L homeolog): implicated via orthology, IEA based on MTHFR (Hsa)

Further genes annotated to more specific terms (13):
- cth.L (cystathionine gamma-lyase L homeolog)
- cth.S (cystathionine gamma-lyase S homeolog)
- hcfc1.L (host cell factor C1 L homeolog)
- hcfc1.S (host cell factor C1 S homeolog)
- lmbrd1.L (LMBR1 domain containing 1 L homeolog)
- mmachc.L (metabolism of cobalamin associated C L homeolog)
- mmadhc.L (metabolism of cobalamin associated D L homeolog)
- mmadhc.S (metabolism of cobalamin associated D S homeolog)
- mtrr.L (5-methyltetrahydrofolate-homocysteine methyltransferase reductase L homeolog)
- prdx1.L (peroxiredoxin 1 L homeolog)
- prdx1.S (peroxiredoxin 1 S homeolog)
- thap11.L (THAP domain containing 11 L homeolog)
- thap11.S (THAP domain containing 11 S homeolog)

Disease: hyperhomocysteinemia
An amino acid metabolic disorder that involves an abnormally large level of homocysteine in the blood.
Identifier: DOID:9279
Synonyms: homocysteinemia; homocysteine, total plasma, elevated; hyperhomocysteinaemia; hyperhomocysteinemias
Parent terms: is a Vitamin B Deficiency; is a Malabsorption Syndromes; is a amino acid metabolic disorder
Child terms with annotated genes: cystathioninuria (2); homocystinuria (16)
